Disease: Temtamy syndrome
Species: Homo sapiens
Database: Rat Genome Database disease ontology annotations
Description: A syndrome characterized by variable craniofacial dysmorphism, ocular coloboma, seizures, and brain abnormalities including partial or complete absence of the corpus callosum that has material basis in [zygosity of] mutation in the C12ORF57 gene on chromosome 12p13.31.
Identifier: DOID:0111621
Synonyms: C12ORF57-RELATED CONDITION; craniofacial dysmorphism-coloboma-corpus callosum agenesis syndrome; Craniofacial dysmorphism with ocular coloboma absent corpus callosum and aortic dilatation; Dysmorphism, corpus callosum agenesis and colobomas; mental retardation with or without craniofacial dysmorphism, ocular coloboma, or abnormal corpus callosum; Temtamy-Shalash syndrome
Parent terms: is a autosomal recessive disease; is a coloboma; is a syndrome; is a Agenesis of Corpus Callosum; is a Craniofacial Abnormalities
Evidence codes: EXP inferred from experiment; IAGP association of genotype and phenotype

Genes annotated directly (1):
- C12orf57 (chromosome 12 open reading frame 57): EXP from CTD; IAGP from ClinVar; IAGP from OMIM; 8 more
